Organism: Homo sapiens
Source: Enrichr library GlyGen Glycosylated Proteins 2022
Set type: proteins carrying a glycan
Resource: https://www.glygen.org/

Genes (71):
- ALCAM (activated leukocyte cell adhesion molecule)
- ALPI (alkaline phosphatase, intestinal)
- ANPEP (alanyl aminopeptidase, membrane)
- APOD (apolipoprotein D)
- ASPN (asporin)
- ATRN (attractin)
- AZGP1 (alpha-2-glycoprotein 1, zinc-binding)
- BACE1 (beta-secretase 1)
- BPNT2 (3'(2'), 5'-bisphosphate nucleotidase 2)
- C3 (complement C3)
- C4BPA (complement component 4 binding protein alpha)
- CACHD1 (cache domain containing 1)
- CD2 (CD2 molecule)
- CD44 (CD44 molecule (IN blood group))
- CD5 (CD5 molecule)
- CD59 (CD59 molecule (CD59 blood group))
- CHRDL2 (chordin like 2)
- CLU (clusterin)
- CRAT (carnitine O-acetyltransferase)
- CSN1S1 (casein alpha s1)
- DCN (decorin)
- ENTPD2 (ectonucleoside triphosphate diphosphohydrolase 2)
- EPO (erythropoietin)
- F2 (coagulation factor II, thrombin)
- FBN1 (fibrillin 1)
- FN1 (fibronectin 1)
- GLG1 (golgi glycoprotein 1)
- HP (haptoglobin)
- HPX (hemopexin)
- ICAM3 (intercellular adhesion molecule 3)
- IFNG (interferon gamma)
- IL1RAP (interleukin 1 receptor accessory protein)
- ITGA5 (integrin subunit alpha 5)
- ITGB1 (integrin subunit beta 1)
- ITIH4 (inter-alpha-trypsin inhibitor heavy chain 4)
- KNG1 (kininogen 1)
- LAMA5 (laminin subunit alpha 5)
- LAMB1 (laminin subunit beta 1)
- LAMC1 (laminin subunit gamma 1)
- LAMP1 (lysosome associated membrane protein 1)
- LAMP2 (lysosome associated membrane protein 2)
- LCAT (lecithin-cholesterol acyltransferase)
- LGALS3BP (galectin 3 binding protein)
- LRG1 (leucine rich alpha-2-glycoprotein 1)
- LTA (lymphotoxin alpha)
- LTF (lactotransferrin)
- LUM (lumican)
- MPO (myeloperoxidase)
- MRC1 (mannose receptor C-type 1)
- NAGA (alpha-N-acetylgalactosaminidase)
- ORM2 (orosomucoid 2)
- PIGR (polymeric immunoglobulin receptor)
- PIP (prolactin induced protein)
- PSAP (prosaposin)
- PTGDS (prostaglandin D2 synthase)
- PTPRC (protein tyrosine phosphatase receptor type C)
- REN (renin)
- SCG3 (secretogranin III)
- SELL (selectin L)
- SERPIND1 (serpin family D member 1)
- SIGLEC5 (sialic acid binding Ig like lectin 5)
- SIGLEC7 (sialic acid binding Ig like lectin 7)
- SIGLEC8 (sialic acid binding Ig like lectin 8)
- TFPI (tissue factor pathway inhibitor)
- TIGD6 (tigger transposable element derived 6)
- TIMP1 (TIMP metallopeptidase inhibitor 1)
- TNC (tenascin C)
- TNFRSF11B (TNF receptor superfamily member 11b)
- UMOD (uromodulin)
- VTN (vitronectin)
- VWF (von Willebrand factor)

Set: G90093AU
